Chrysophanol
Homo sapiens, DSigDB

Evidence: ChEMBL activity

Targets (2):
- ALDH1A1 (aldehyde dehydrogenase 1 family member A1): Potency 12589.3 nM
- RECQL (RecQ like helicase): Potency 7079.5 nM
